Organism: Homo sapiens
Source: DGIdb

Targets (26):
- ABCB1 (ATP binding cassette subfamily B member 1): PharmGKB
- ADRA1A (adrenoceptor alpha 1A): TEND, TdgClinicalTrial
- ADRB1 (adrenoceptor beta 1): TEND, TdgClinicalTrial
- AR (androgen receptor): DTC
- CALCA (calcitonin related polypeptide alpha): TTD
- CBX1 (chromobox 1): DTC
- CHRM5 (cholinergic receptor muscarinic 5): modulator; GuideToPharmacology
- CYP1A2 (cytochrome P450 family 1 subfamily A member 2): DTC
- CYP2C19 (cytochrome P450 family 2 subfamily C member 19): DTC
- CYP2C9 (cytochrome P450 family 2 subfamily C member 9): DTC
- CYP2D6 (cytochrome P450 family 2 subfamily D member 6 (gene/pseudogene)): DTC, PharmGKB
- CYP2J2 (cytochrome P450 family 2 subfamily J member 2): PharmGKB
- CYP3A4 (cytochrome P450 family 3 subfamily A member 4): NCI, PharmGKB
- CYP3A5 (cytochrome P450 family 3 subfamily A member 5): PharmGKB
- GMNN (geminin DNA replication inhibitor): DTC
- KCNA7 (potassium voltage-gated channel subfamily A member 7): blocker; GuideToPharmacology
- KCNE1 (potassium voltage-gated channel subfamily E regulatory subunit 1): PharmGKB
- KCNE2 (potassium voltage-gated channel subfamily E regulatory subunit 2): PharmGKB
- KCNH2 (potassium voltage-gated channel subfamily H member 2): blocker; ChEMBL, DTC, PharmGKB, TEND, TdgClinicalTrial
- MTOR (mechanistic target of rapamycin kinase): DTC
- NOS1AP (nitric oxide synthase 1 adaptor protein): PharmGKB
- SCN5A (sodium voltage-gated channel alpha subunit 5): PharmGKB
- SFTPA1 (surfactant protein A1): NCI
- SMPD1 (sphingomyelin phosphodiesterase 1): DTC
- SQLE (squalene epoxidase): DTC
- TG (thyroglobulin): NCI

Compound: AMIODARONE HYDROCHLORIDE
